Organism: Danio rerio
Source: FishEnrichr library GO Biological Process 2018
Set type: genes annotated to a Gene Ontology biological process

Genes (14):
acat2, apoa1a, apoa1b, apoa4a, apoa4b, apoea, apoeb, dhcr7, fdft1, hsd17b7, mvk, pmvk, si:dkey-7f3, zgc:162608

Gene set: secondary alcohol biosynthetic process (GO:1902653)
